Endometrial_Matsushima-Nishiu01_97genes
Homo sapiens, GeneSigDB

Table 2 Genes of up-regulated by PTEN transfer a Fold change represents a ratio of signal intensity (Cy3/Cy5). b Signal intensity is smaller than cut-off value. c GenBank accession no.

Tissue: Endometrial
Study organism: Human
Platform: Custom cDNA Array
Source paper: PMID 11325847, Table21

Genes (78):
- MEF2D (myocyte enhancer factor 2D)
- BPGM (bisphosphoglycerate mutase)
- HCLS1 (hematopoietic cell-specific Lyn substrate 1)
- ID4 (inhibitor of DNA binding 4)
- TNFRSF11B (TNF receptor superfamily member 11b)
- SRSF10 (serine and arginine rich splicing factor 10)
- BBC3 (BCL2 binding component 3)
- TNFAIP1 (TNF alpha induced protein 1)
- ASPH (aspartate beta-hydroxylase)
- CCNC (cyclin C)
- LIMS1 (LIM zinc finger domain containing 1)
- NR2F1 (nuclear receptor subfamily 2 group F member 1)
- BTG1 (BTG anti-proliferation factor 1)
- PSEN1 (presenilin 1)
- IFNGR2 (interferon gamma receptor 2)
- CDKN2B (cyclin dependent kinase inhibitor 2B)
- KLF6 (KLF transcription factor 6)
- CDK10 (cyclin dependent kinase 10)
- SMAD6 (SMAD family member 6)
- JAG1 (jagged canonical Notch ligand 1)
- TNFRSF10D (TNF receptor superfamily member 10d)
- GPX3 (glutathione peroxidase 3)
- SOX4 (SRY-box transcription factor 4)
- MT2A (metallothionein 2A)
- PPP2R5A (protein phosphatase 2 regulatory subunit B'alpha)
- CUL4A (cullin 4A)
- CYP27A1 (cytochrome P450 family 27 subfamily A member 1)
- JUND (JunD proto-oncogene, AP-1 transcription factor subunit)
- ARHGAP5 (Rho GTPase activating protein 5)
- NFIL3 (nuclear factor, interleukin 3 regulated)
- TLE2 (TLE family member 2, transcriptional corepressor)
- CBX4 (chromobox 4)
- ERBB3 (erb-b2 receptor tyrosine kinase 3)
- HAVCR1 (hepatitis A virus cellular receptor 1)
- BDKRB1 (bradykinin receptor B1)
- CITED2 (Cbp/p300 interacting transactivator with ED-rich tail 2)
- SURF4 (surfeit 4)
- MAT2A (methionine adenosyltransferase 2A)
- TEP1 (telomerase associated protein 1)
- IDH1 (isocitrate dehydrogenase (NADP(+)) 1)
- MET (MET proto-oncogene, receptor tyrosine kinase)
- RANGAP1 (Ran GTPase activating protein 1)
- NDRG1 (N-myc downstream regulated 1)
- AKR1C3 (aldo-keto reductase family 1 member C3)
- TOM1 (target of myb1 membrane trafficking protein)
- CSNK1E (casein kinase 1 epsilon)
- MAFK (MAF bZIP transcription factor K)
- GTF2I (general transcription factor IIi)
- HCN2 (hyperpolarization activated cyclic nucleotide gated potassium and sodium channel 2)
- BRPF1 (bromodomain and PHD finger containing 1)
- PDCD4 (programmed cell death 4)
- PYGL (glycogen phosphorylase L)
- RBBP6 (RB binding protein 6, ubiquitin ligase)
- NKX2-5 (NK2 homeobox 5)
- SBF1 (SET binding factor 1)
- TOPORS (TOP1 binding arginine/serine rich protein, E3 ubiquitin ligase)
- PLEC (plectin)
- IFRD1 (interferon related developmental regulator 1)
- DYRK1A (dual specificity tyrosine phosphorylation regulated kinase 1A)
- TRADD (TNFRSF1A associated via death domain)
- DTX1 (deltex E3 ubiquitin ligase 1)
- HSPA1A (heat shock protein family A (Hsp70) member 1A)
- NTS (neurotensin)
- LZTR1 (leucine zipper like post translational regulator 1)
- EGR2 (early growth response 2)
- TNFRSF9 (TNF receptor superfamily member 9)
- TRAF4 (TNF receptor associated factor 4)
- ABCC4 (ATP binding cassette subfamily C member 4 (PEL blood group))
- DUSP1 (dual specificity phosphatase 1)
- SEC23A (SEC23 homolog A, COPII component)
- PFKL (phosphofructokinase, liver type)
- ANXA1 (annexin A1)
- INPPL1 (inositol polyphosphate phosphatase like 1)
- LRRFIP1 (LRR binding FLII interacting protein 1)
- IGF2 (insulin like growth factor 2)
- SP4 (Sp4 transcription factor)
- CDKN1B (cyclin dependent kinase inhibitor 1B)
- LGALS3 (galectin 3)
